microRNA set: COA7
Species: Homo sapiens
Database: miEAA, miRTarBase mature

microRNAs (16):
- hsa-miR-615-3p
- hsa-miR-4524a-3p
- hsa-miR-3672
- hsa-miR-5010-3p
- hsa-miR-4328
- hsa-miR-574-5p
- hsa-miR-6867-5p
- hsa-miR-6818-5p
- hsa-miR-147a
- hsa-miR-2113
- hsa-miR-4455
- hsa-miR-6864-3p
- hsa-miR-8055
- hsa-miR-16-5p
- hsa-miR-92a-3p
- hsa-miR-129-5p
